spermatogenic failure 25
Homo sapiens, GenCC gene-disease validity submissions

Identifier: MONDO:0054729

Genes (1):
- TEX15 (testis expressed 15, meiosis and synapsis associated): limited (unknown, Labcorp Genetics (formerly Invitae)) PMID:250744 PMID:279828
